Hoffmannihadrurus aztecus: curated Gene Ontology annotations
Source: UniProt-GOA
Evidence codes: EXP inferred from experiment

extracellular region (cellular component, GO:0005576)
- P82656 (Hadrurin): located in, EXP PMID:10931184
